connexin complex
Gallus gallus, Gene Ontology annotations

An assembly of six molecules of connexin, made in the Golgi apparatus and subsequently transported to the plasma membrane, where docking of two connexons on apposed plasma membranes across the extracellular space forms a gap junction.

Identifier: GO:0005922
Synonyms: connexon
Parent terms: is a plasma membrane protein complex; part of gap junction
Aspect: cellular component
Evidence codes: IBA biological aspect of ancestor; IEA electronic annotation; ISS sequence or structural similarity

Genes annotated directly (5):
- GJB1 (gap junction protein beta 1): part of, IEA
- GJD2 (gap junction protein delta 2): part of, IEA
- GJA8 (gap junction protein alpha 8): part of, IEA; IBA; ISS
- GJA1 (gap junction protein alpha 1): part of, IEA; IBA; ISS
- GJA3 (gap junction protein alpha 3): part of, IEA; ISS; IBA

Genes annotated directly: part of, IEA; IBA (14):
A0A8V0XSJ3, A0A8V0YZ36, GJA10, GJA4, GJA5, GJA9, GJB2, GJB5, GJB6, GJC2, GJC3, GJD4, LOC107049146, LOC428702
